dengue disease
Rattus norvegicus, Alliance of Genome Resources disease annotations

A viral infectious disease that results in infection, has material basis in Dengue virus (Orthoflavivirus denguei), which are transmitted by Aedes mosquito bite. The infection has symptom fever, has symptom severe headache, has symptom severe pain behind the eyes, has symptom joint pain, has symptom muscle and bone pain, has symptom rash, and has symptom mild bleeding.

Identifier: DOID:12205
Synonyms: Break Bone Fever; Breakbone Fever; Classical Dengue; Classical Dengue Fever; classic dengue; dengue
Parent terms: is a Flavivirus Infections; is a Viral Hemorrhagic Fevers; is a Arbovirus Infections
Child terms with annotated genes: dengue hemorrhagic fever (15)
Evidence codes: IEA electronic annotation

Associated genes (15):
- Cd209d (CD209d molecule): implicated via orthology, IEA based on CD209 (Hsa)
- Mir146a (microRNA 146a): marker via orthology, IEA based on MIR146A (Hsa)
- Cd209al3 (CD209a molecule like 3): implicated via orthology, IEA based on CD209 (Hsa)
- Cd209a (CD209a molecule): implicated via orthology, IEA based on CD209 (Hsa)
- Ifnl1 (interferon, lambda 1): marker via orthology, IEA based on IFNL1 (Hsa)
- Gc (vitamin D binding protein): marker via orthology, IEA based on GC (Hsa)
- Mir21 (microRNA 21): marker via orthology, IEA based on MIR21 (Hsa)
- Cd209e (CD209e molecule): implicated via orthology, IEA based on CD209 (Hsa)
- Cd209el1 (CD209e molecule like 1): implicated via orthology, IEA based on CD209 (Hsa)
- Fcgr2al1 (Fc gamma receptor 2A like 1): implicated via orthology, IEA based on FCGR2A (Hsa)
- Cd209al1 (CD209a molecule like 1): implicated via orthology, IEA based on CD209 (Hsa)
- Ido1 (indoleamine 2,3-dioxygenase 1): marker via orthology, IEA based on IDO1 (Hsa)
- F2 (coagulation factor II, thrombin): implicated via orthology, IEA based on F2 (Hsa)
- Fcgr2a (Fc gamma receptor 2A): implicated via orthology, IEA based on FCGR2A (Hsa)
- Cd209c (CD209c molecule): implicated via orthology, IEA based on CD209 (Hsa)

Further genes annotated to more specific terms (5):
Kir3dl1, Slc6a4, Cd1d1, Il21, Tap2
